Transcription factor: Mybbp1a (MYB binding protein (P160) 1a)
Species: Mus musculus
Database: TFLink, small- and large-scale evidence

Targets (1):
Per2
